Organism: Homo sapiens
Source: Harmonizome dataset GeneRIF Biological Term Annotations
Set type: biological term
Association: gene-biological term associations from literature-supported statements describing functions of genes
Measurement: association by literature curation

Genes (23):
ACACA, ACACB, ACLY, ACO2, AGK, BPGM, CS, DAO, ESR1, FH, GCG, INS, MID1IP1, NCOA1, NR1I2, PDIA6, RORA, SLC13A2, SLC13A5, SLC1A1, SLC25A1, SLC25A10, SOD2

Set: citrate
